Organism: Homo sapiens
Source: ChEA3, Enrichr query co-occurrence library
Content: the 300 genes that most often appear with the factor in gene lists submitted for enrichment analysis

Co-occurring genes (294):
FOXC1, NCOA3, AURKB, PITX2, ZIC2, FOXD1, FOXQ1, PXDN, GATA3, PAX6, GATA2, SOX9, LOXL2, MSX1, FOXF2, FOXL2NB, OSER1, COL2A1, EGR1, FGFR1, CYP1B1, KLF4, TBX3, PTP4A3, PDGFRA,
CCND1, COL1A1, DLX2, MAFB, TBX1, GATA6, OSR2, WT1, DLX1, GREM1, LMX1B, PITX1, HOXC6, SOX2, TINAGL1, EN2, FZD9, DDR2, MRTFA, CXCL10, CCND2, CDKN1A, SLC6A2, DLEC1, NR5A1,
LEF1, CXCL12, BCL11A, DKK1, FOXF1, GBX2, IGFBP3, FOXE1, FOXC2, BARX1, BDNF, MECOM, SFRP1, IRX4, EN1, SIX2, GDF15, TFAP2C, CYP26B1, MLF2, TWIST1, WNT5A, ALX4, NR2F2, LHX1,
FST, FOS, SIX1, IRX3, TWIST2, CACNA1A, SALL1, EPHB1, GATA4, HAS2, TFAP2A, FOXD3, INSM1, BMP2, ATF3, CPA4, HOOK2, ONECUT2, HOXD11, FGFR2, EGR2, FOXA1, PAX3, HOXA10, EBF2,
FGFR3, BHLHE40, EBF1, HIC1, SPOCK1, SHOX2, DMRTA2, FLT1, HMGA2, TBX2, FHL2, VSIG2, MELTF, ZIC1, ALX1, SIM2, JUN, RUNX1, SMIM29, COL5A1, TBX15, CDKN1C, GAL, HOXD13, PAEP,
CCN2, CCN1, EGFR, ID3, ADM, MSX2, INHBB, COL4A1, DUSP4, CCL2, HHAT, LHX2, IRX5, PMAIP1, NOG, ZIC5, CEBPA, BMP4, MYC, HOXC13, FOXA2, CDKN2A, RUNX3, CHEK2, C1QTNF1,
TGFBI, RGMA, SGK1, NEFM, HOOK1, POU3F1, HOXA11, NRG1, CELSR1, PLPPR3, BMP7, CRLF1, HOXC4, LGALSL, MMP25, STC2, GLI2, MOCOS, COL4A2, OTX1, EGR3, DDIT4, MEIS1, IGFBP2, IGF2BP1,
LRIG1, NPPC, KIF1A, LPAR1, IGF2, FLI1, EOMES, SHISA2, HOXD10, THBS1, ID1, PRDM1, HOXB2, TGFB2, RET, DUSP6, DPYSL4, FOSB, MYCN, GSC, DLK1, NRN1, TPM1, FOXB1, COL12A1,
THBS2, MN1, HAND2, COMP, ALDH1A2, HOXC10, GATD3, PKN1, FOXL1, GJA1, FOXG1, NR2F1, CDH2, SERPINE2, CEBPB, NR4A3, ANK1, NR4A2, DHRS3, DSP, SOX4, SIX3, FLNC, PAX7, LHFPL3,
VGF, PAX9, FOSL1, EPHA2, TBX18, SNAI2, KIF26B, CSTB, ERG, EMX2, SOX17, ESR1, GAS1, FBN2, HOXB9, HOXB7, ALDH1A3, NPTX2, SOX11, IRF4, HEY1, MNX1, NT5E, FLRT2, PAX2,
LHX6, GAD1, COL18A1, EPHB3, MMP9, CNTN1, FSCN1, BMP6, HOXD9, KIT, CAV1, MAF, NPTX1, RORA, HOXC9, LOX, WNT7B, ASS1, LIMCH1, PPARG, NPRL3, P3H2, PTPRN2, FZD10, EBF3,
HOXB13, ID2, CLU, FN1, LAMC2, PRDM16, MET, PTHLH, ETS1, VCAN, PLAU, POU4F1, GDNF, ADAMTS1, EPAS1, CHD6, PCSK9, MMP2, HOXA13

Transcription factor: FOXL2 (forkhead box L2)
